# PMC9538974-JCB 202111137 TableS3.xlsx-AD16 EX527 Up Genes GO BP-Unnamed 150

Organism: Homo sapiens
Source: Enrichr library Rummagene signatures
Set type: gene sets mined from supplementary tables of open-access papers
Resource: https://rummagene.com/

Labelled up (13):
- HMBOX1 (homeobox containing 1)
- CANT1 (calcium activated nucleotidase 1)
- TNK2 (tyrosine kinase non receptor 2)
- NAGLU (N-acetyl-alpha-glucosaminidase)
- HABP4 (hyaluronan binding protein 4)
- EPDR1 (ependymin related 1)
- TPCN1 (two pore segment channel 1)
- FARP1 (FERM, ARH/RhoGEF and pleckstrin domain protein 1)
- ATP9A (ATPase phospholipid transporting 9A)
- SLC7A5 (solute carrier family 7 member 5)
- SUN2 (Sad1 and UNC84 domain containing 2)
- HLCS (holocarboxylase synthetase)
- ESRRA (estrogen related receptor alpha)

Study: PMC9538974
